Organism: Homo sapiens
Source: Probes & Drugs

Targets (13):
- ADGRG3 (adhesion G protein-coupled receptor G3): agonist; biochemical pActivity 8.5
- ADORA3 (adenosine A3 receptor): biochemical pActivity 5.2
- AMPC: biochemical pActivity 5.25
- AR (androgen receptor): biochemical pActivity 6.65
- CHRM1 (cholinergic receptor muscarinic 1): cellular pActivity 4.71
- CNR1 (cannabinoid receptor 1): biochemical pActivity 5.55
- ESRRA (estrogen related receptor alpha): modulator
- ESRRB (estrogen related receptor beta): modulator
- ESRRG (estrogen related receptor gamma): modulator
- NR3C1 (nuclear receptor subfamily 3 group C member 1): agonist; biochemical pActivity 8.22; drug target
- PGR (progesterone receptor): biochemical pActivity 7.76
- TBXA2R (thromboxane A2 receptor): cellular pActivity 4.6
- TIMM23 (translocase of inner mitochondrial membrane 23): biochemical pActivity 4.83

Compound: BECLOMETHASONE DIPROPIONATE
